Phenotype: muscle cell of A1-7 dorsal oblique muscle 3
Species: Drosophila melanogaster
Database: FlyBase phenotype annotations (phenotypic class, or the anatomical structure affected)
Description: Any muscle cell (FBbt:00005074) that is part of some A1-7 dorsal oblique muscle 3 (FBbt:00058439).
Identifier: FBbt:00000611
Synonyms: A1-7 deo2 cell; A1-7 DO3 cell; muscle cell of A1-7 dorsal external oblique 2
Parent terms: is a A1-7 dorsal oblique muscle cell; is a muscle cell of dorsal oblique muscle 3; part of A1-7 dorsal oblique muscle 3
Child terms with annotated genes: muscle cell of abdominal 2 dorsal oblique muscle 3 (2); muscle cell of abdominal 3 dorsal oblique muscle 3 (2); muscle cell of abdominal 4 dorsal oblique muscle 3 (2); muscle cell of abdominal 5 dorsal oblique muscle 3 (2); muscle cell of abdominal 6 dorsal oblique muscle 3 (2); muscle cell of abdominal 7 dorsal oblique muscle 3 (2)

Genes whose perturbation gives this phenotype (3):
- nau (nautilus): nau<188> PMID:22200594
- Poxm (Pox meso): Poxm<R361> PMID:17942482
- slou (slouch): slou<286> PMID:10498687

Further genes annotated to more specific terms (2):
rho ab
